# vasoconstriction (GO:0042310)

Organism: Homo sapiens
Source: miEAA, GO Annotations indirect mature

microRNAs (99):
hsa-let-7a-5p, hsa-let-7b-5p, hsa-let-7c-5p, hsa-let-7d-5p, hsa-let-7e-5p, hsa-let-7f-5p, hsa-let-7g-5p, hsa-let-7i-5p, hsa-miR-1-3p, hsa-miR-1184, hsa-miR-124-3p, hsa-miR-125a-5p, hsa-miR-1279, hsa-miR-1281, hsa-miR-1294, hsa-miR-1298-5p, hsa-miR-130a-3p, hsa-miR-130b-3p, hsa-miR-155-5p, hsa-miR-199a-5p, hsa-miR-19a-5p, hsa-miR-19b-1-5p, hsa-miR-19b-2-5p, hsa-miR-200c-3p, hsa-miR-202-3p,
hsa-miR-203a-3p, hsa-miR-224-5p, hsa-miR-26b-5p, hsa-miR-27b-3p, hsa-miR-301a-3p, hsa-miR-301b-3p, hsa-miR-3183, hsa-miR-3190-5p, hsa-miR-3191-5p, hsa-miR-33a-5p, hsa-miR-33b-5p, hsa-miR-3529-5p, hsa-miR-3606-3p, hsa-miR-3666, hsa-miR-3680-3p, hsa-miR-379-5p, hsa-miR-3927-3p, hsa-miR-4252, hsa-miR-4279, hsa-miR-4282, hsa-miR-4295, hsa-miR-4328, hsa-miR-433-3p, hsa-miR-4418, hsa-miR-4458,
hsa-miR-4500, hsa-miR-450b-5p, hsa-miR-454-3p, hsa-miR-4668-3p, hsa-miR-4701-5p, hsa-miR-4710, hsa-miR-4723-3p, hsa-miR-4727-5p, hsa-miR-4768-5p, hsa-miR-4769-3p, hsa-miR-5001-3p, hsa-miR-507, hsa-miR-509-3-5p, hsa-miR-509-5p, hsa-miR-513a-3p, hsa-miR-513c-3p, hsa-miR-5193, hsa-miR-520d-5p, hsa-miR-524-5p, hsa-miR-557, hsa-miR-588, hsa-miR-605-5p, hsa-miR-6074, hsa-miR-648, hsa-miR-660-3p,
hsa-miR-664a-3p, hsa-miR-670-3p, hsa-miR-6728-3p, hsa-miR-6738-3p, hsa-miR-6740-3p, hsa-miR-6769b-3p, hsa-miR-6779-3p, hsa-miR-6800-5p, hsa-miR-6809-3p, hsa-miR-6817-5p, hsa-miR-6831-5p, hsa-miR-6833-3p, hsa-miR-6845-3p, hsa-miR-6873-3p, hsa-miR-6880-3p, hsa-miR-6886-3p, hsa-miR-7111-3p, hsa-miR-7154-5p, hsa-miR-7156-3p, hsa-miR-759, hsa-miR-8060, hsa-miR-8063, hsa-miR-942-5p, hsa-miR-98-5p
